Organism: Homo sapiens
Source: miEAA, GO Annotations indirect mature

microRNAs (1):
- hsa-let-7i-5p

microRNA set: epithelial cell proliferation involved in lung morphogenesis (GO:0060502)
